microRNA set: endochondral ossification
Species: Homo sapiens
Database: miEAA, miRPathDB GO Biological process mature

microRNAs (5):
- hsa-miR-133b
- hsa-miR-203a-3p
- hsa-miR-205-5p
- hsa-miR-29b-1-5p
- hsa-miR-628-3p
